Organism: Homo sapiens
Source: KEA3, STRING library
Content: functional partners from STRING

Associated proteins (2005):
A1BG-AS1 A2M ABHD1 ABHD3 ABI1 ABI2 ABI3 ACAN ACE ACIN1 ACTA1 ACTA2 ACTB ACTC1 ACTG1 ACTG2 ACTL6A ACTN1 ACTN4 ACTR2 ACTR3 ACTR3B ACTR3C ACVR1 ACVR2A
ACVR2B ADAM10 ADAM17 ADCY10 ADCY2 ADD1 ADD2 ADD3 ADIPOQ ADRB2 AFAP1 AFDN AFF4 AFP AGER AGGF1 AGO1 AGO2 AGO3 AGRN AGRP AGT AGTR1 AIFM1 AK2
AKAP1 AKAP13 AKT1 ALB ALCAM ALG1 ALG11 ALG1L1P ALG1L2 ALG2 AMH AMPH ANK1 ANK2 ANK3 ANKFY1 ANKHD1 ANKRD12 ANKRD17 ANKRD26 ANKRD6 ANKS1A ANKS1B ANLN ANXA5
AP1M1 AP2A1 AP3B1 APAF1 APBA2 APBB1 APC APC2 APH1A APLP1 APLP2 APOA1 APOE APP AR ARAF ARF1 ARF3 ARF4 ARF5 ARF6 ARFGEF1 ARFGEF2 ARFIP2 ARHGAP1
ARHGAP10 ARHGAP19 ARHGAP20 ARHGAP22 ARHGAP24 ARHGAP29 ARHGAP31 ARHGAP32 ARHGAP35 ARHGAP5 ARHGDIA ARHGEF1 ARHGEF11 ARHGEF12 ARHGEF15 ARHGEF17 ARHGEF18 ARHGEF19 ARHGEF2 ARHGEF25 ARHGEF28 ARHGEF3 ARHGEF35 ARHGEF5 ARHGEF6
ARHGEF7 ARID4A ARL1 ARL10 ARL11 ARL13B ARL14 ARL15 ARL16 ARL17A ARL17B ARL3 ARL4A ARL4C ARL4D ARL5A ARL5B ARL5C ARL6 ARL8A ARL8B ARL9 ARPC1A ARPC1B ARPC2
ARPC5 ARRB1 ARVCF ASB13 ASB7 ASF1A ASNSD1 ASPM ATAD1 ATAD2B ATF2 ATG14 ATG5 ATG7 ATM ATP1B1 ATP7A ATR ATRAID ATRX ATXN2 ATXN2L AURKA AURKB AURKC
AVIL AXIN1 AXIN2 AZI2 BACE1 BACE2 BAG3 BAK1 BARD1 BARX1 BAZ1A BAZ1B BAZ2A BAZ2B BBC3 BCAR1 BCCIP BCL10 BCL2L1 BCL2L11 BCL2L2 BCL9 BDNF BDP1 BECN1
BGN BIN1 BIN2 BIRC5 BIRC6 BMAL1 BMP10 BMP15 BMP2 BMP3 BMP4 BMP5 BMP6 BMP7 BMP8A BMP8B BMX BOLA2 BOLA2B BPTF BRAF BRCA1 BRD2 BRD3 BRD4
BRDT BRMS1 BRMS1L BTBD7 BTF3 BTRC BUB1B BUB1B-PAK6 CA2 CA9 CABLES1 CACNA2D1 CACNB1 CACNB2 CACNB4 CALD1 CALM1 CALM2 CALM3 CALML4 CAMK2A CAMK2B CAMK2D CAMK2G CAMKK1
CAMKK2 CAND1 CAP1 CAPN13 CAPN2 CAPN5 CAPN7 CAPZA1 CAPZA2 CAPZB CARD11 CASK CASKIN2 CASP1 CASP2 CASP3 CASP6 CASP7 CASP8 CASP9 CAT CAV1 CAV3 CBL CBLB
CBLC CCAR1 CCDC88A CCDC91 CCKBR CCL2 CCM2 CCN2 CCNA2 CCNB1 CCNB2 CCND1 CCNE1 CCNG1 CCNO CCR2 CD164 CD200 CD2AP CD34 CD4 CD44 CD82 CDC25A CDC25B
CDC25C CDC34 CDC42 CDC42BPA CDC42BPB CDC42EP4 CDC5L CDH1 CDH11 CDH17 CDH2 CDH5 CDH7 CDH8 CDK1 CDK12 CDK14 CDK15 CDK2 CDK4 CDK5 CDK5R1 CDK6 CDKN1A CDKN1B
CDKN1C CDKN2A CDKN2B CDKN2C CDKN2D CDKN3 CEACAM1 CECR2 CELSR1 CENPE CEP126 CEP350 CEP55 CERK CERS1 CFL1 CFL2 CFTR CGN CHAD CHD1 CHEK1 CHEK2 CHKA CHKB
CHMP3 CHN1 CHN2 CHORDC1 CHP1 CHPF CIAO3 CIB1 CIT CLASP1 CLDN5 CLDN7 CLINT1 CLIP2 CLIP4 CLK1 CLOCK CLTC CLTCL1 CNKSR1 CNN3 CNNM3 CNTF CNTN1 COL13A1
COL1A1 COL1A2 COL24A1 COL25A1 COL2A1 COL3A1 COL4A6 CORO1A CORO1B CPLANE2 CPT2 CRB1 CRB2 CREB1 CREBBP CRK CRKL CRMP1 CRTC2 CSF1R CSNK1A1 CSNK2A2 CSNK2B CTNNA1 CTNNA2
CTNNB1 CTNND1 CTNND2 CTSB CTSO CTTN CUL1 CUL3 CUL5 CWC22 CXCL12 CXCL8 CXCR4 CYBB CYCS CYLD CYP17A1 CYP19A1 CYTIP DAAM1 DAAM2 DAB2 DAG1 DAP DAPK3
DCN DCTN1 DCTN5 DDR1 DDX46 DECR1 DENR DERL1 DERL2 DERL3 DES DFFA DFFB DHX33 DIABLO DIAPH1 DIAPH2 DIAPH3 DICER1 DIP2C DIRAS1 DIRAS2 DIRAS3 DKK1 DKK3
DLC1 DLG1 DLG2 DLG3 DLG4 DLG5 DLL1 DLL3 DLL4 DMC1 DNAAF11 DNAJC27 DNAJC6 DNM1 DNM1L DNM2 DNM3 DNMT1 DOCK1 DOCK2 DOK1 DOK2 DOK3 DOK4 DOK5
DOK6 DOK7 DPYSL2 DRG1 DROSHA DSPP DST DSTN DTX1 DUSP1 DUSP12 DUSP2 DUSP22 DUSP4 DUSP5 DUSP6 DUSP7 DUSP9 DVL1 DVL2 DVL3 DYNC1H1 DYNC1I2 DYNC1LI1 DYNC2H1
DYNC2LI1 DYRK1B E2F1 E2F3 E2F5 ECE1 ECT2 ECT2L EDN1 EDNRA EDNRB EEA1 EEF2K EFCAB6 EFNA1 EFNA2 EFNA3 EFNA4 EFNA5 EFNB1 EFNB2 EFNB3 EGF EGFLAM EGFR
EIF2B4 EIF4B EIF4E EIF4G1 EIF4G2 EIF4G3 ELAVL1 ELMO1 ELN ELOA ELOA2 ELOA3BP ELOA3DP ELOA3P ENAH ENPP2 EP300 EPB41L4B EPCAM EPHA1 EPHA2 EPHB2 EPHB3 EPM2A EPN1
EPN2 EPRS1 EPS15 EPS15L1 ERAS ERBB2 ERBB3 ERBB4 ERBIN ERLEC1 ERO1A ESCO1 ESCO2 ESF1 ESR1 ESX1 ETNK1 ETNK2 ETS2 ETV5 EVL EYA3 EYS EZH2 EZR
F11 F2 F2R F2RL2 FAM174C FAM177B FANCL FANCM FBLIM1 FBXW11 FCSK FGF10 FGF13 FGF2 FGF7 FGFR1 FGFR2 FGFR3 FGFR4 FHDC1 FHL2 FHOD1 FHOD3 FIS1 FKBP10
FKBP11 FKBP14 FKBP15 FKBP1A FKBP1B FKBP1C FKBP2 FKBP3 FKBP4 FKBP5 FKBP6 FKBP7 FKBP8 FKBP9 FLNA FLOT1 FLT1 FLT3 FLT4 FMN1 FMN2 FMNL1 FMNL2 FMNL3 FMR1
FN1 FNDC3A FNDC5 FOS FOSL1 FOXC2 FOXD3 FOXJ3 FOXK1 FOXK2 FOXL1 FOXM1 FOXO1 FOXO3 FOXP2 FRAT1 FRAT2 FRMD5 FRMPD2 FRS2 FRS3 FRZB FSCN1 FURIN FXR1
FXR2 FYN FZD1 FZD10 FZD2 FZD4 FZD5 FZD6 FZD7 FZD8 FZD9 G3BP1 GAB1 GABRE GAK GAP43 GAPDH GAPDHS GART GAS7 GATA2 GATA3 GATA4 GATA5 GATA6
GCG GCM1 GDAP1 GDF1 GDF10 GDF11 GDF15 GDF2 GDF3 GDF5 GDF6 GDF7 GDF9 GEM GEN1 GFAP GIT1 GJA1 GJA5 GKN2 GLA GLI1 GMIP GNA12 GNA13
GNAQ GNRHR GOLGA4 GOLPH3 GOPC GP1BA GPN2 GPR39 GPR55 GPRIN2 GPSM1 GRAP GRAP2 GRAPL GRB2 GRIA1 GRIA2 GRID2IP GRIP1 GRIP2 GRK1 GRK2 GRK3 GRK4 GRK5
GRK6 GSN GTF2B GTF2I GUK1 GYS1 GYS2 GZMB H1-0 H2AB3 H2AC1 H2AC21 H2AC25 H2AC6 H2AX H2AZ2 H2BC18 H3-7 H4C1 H4C11 H4C12 H4C13 H4C14 H4C15 H4C16
H4C2 H4C3 H4C4 H4C5 H4C6 H4C8 H4C9 HACE1 HBEGF HCLS1 HCRT HDAC1 HDAC4 HDAC6 HECTD1 HECTD2 HELZ2 HES1 HES5 HEY1 HGF HGS HIF1A HMGB1 HMGCR
HNF4A HNRNPA1 HNRNPD HOXB4 HPGDS HRAS HSP90AA1 HSP90AB1 HSP90B1 HSPA1A HSPA1B HSPA4 HSPA8 HSPBP1 HSPG2 HTR4 HTRA2 HTT HUNK HYDIN ICAM1 ID1 IDE IGDCC3 IGF1
IGF1R IGF2 IGF2BP1 IGF2R IGHV3-11 IGHV3-15 IGHV3-43D IGHV4-38-2 IGLL5 IKBKB IKBKG IL10 IL16 IL1B IL20RA IL6 ILK ILKAP INF2 INHA INHBA INHBB INHBC INHBE INPP5B
INPP5D INPP5E INPP5J INPP5K INPPL1 INS INS-IGF2 INSR INTU IP6K1 IP6K3 IPMK IPO7 IQGAP1 IQGAP2 IQGAP3 IRAK1 IRAK2 IRS1 IRS2 IRS4 ISL1 ISY1-RAB43 ITGA2 ITGA4
ITGA5 ITGA6 ITGAV ITGB1 ITGB3 ITGB5 ITIH4 ITPKB ITPKC ITSN1 ITSN2 JAG1 JAG2 JAK1 JAK2 JMJD1C JUN JUP KALRN KANK1 KAT2B KAT5 KCNG4 KCNIP3 KCNQ1
KDM5A KDM6A KDM6B KDR KEAP1 KIAA1614 KIDINS220 KIF11 KIF13A KIF13B KIF14 KIF15 KIF16B KIF17 KIF18A KIF18B KIF19 KIF1A KIF1B KIF20A KIF20B KIF21A KIF22 KIF23 KIF25
KIF26A KIF3A KIF3B KIF3C KIF5A KIF5B KIF5C KIFC1 KIFC2 KIFC3 KIT KLF2 KLF4 KLF5 KMT2B KRAS KRIT1 KRT28 KTN1 LAMA2 LAMP1 LATS1 LEF1 LEFTY1 LEFTY2
LEP LFNG LGALS4 LGR5 LIMA1 LIMD1 LIMK1 LIMK2 LIMS1 LIN28A LIN7C LINGO1 LLGL1 LLGL2 LMNA LMNB1 LMNB2 LNX1 LNX2 LONRF2 LOX LPAR1 LPAR2 LRGUK LRIG1
LRIG2 LRIG3 LRIT1 LRIT3 LRP1 LRR1 LRRC1 LRRC4 LRRC40 LRRC4B LRRC7 LRRK1 LRRK2 LRRN3 LY96 MACF1 MAD1L1 MAD2L1 MAG MAGEB4 MAGI2 MAGI3 MALT1 MAML1 MAP1A
MAP1B MAP2 MAP2K1 MAP2K2 MAP2K4 MAP2K5 MAP2K7 MAP3K1 MAP3K15 MAP3K3 MAP3K5 MAP3K6 MAP4K4 MAPK1 MAPK10 MAPK11 MAPK12 MAPK13 MAPK14 MAPK15 MAPK3 MAPK4 MAPK6 MAPK7 MAPK8
MAPK8IP1 MAPK8IP3 MAPK9 MAPKAPK2 MAPKAPK3 MAPT MARCKS MARK1 MARK2 MC2R MC5R MCF2 MCL1 MCM3 MCM4 MCM5 MCM7 MDM2 MED15 MEF2A MEF2C MELK MESP2 MET METTL13
MFN1 MFN2 MFNG MFSD2A MIB1 MIB2 MKKS MLC1 MME MMP1 MMP13 MMP14 MMP15 MMP2 MMP7 MMP9 MON2 MOSPD2 MPDZ MPP2 MPP7 MPRIP MRAP MRAS MRPL16
MRTFA MRTFB MSN MSTN MT-ATP6 MTOR MYBPH MYC MYCN MYD88 MYH1 MYH10 MYH11 MYH14 MYH3 MYH4 MYH6 MYH7 MYH7B MYH8 MYH9 MYL1 MYL10 MYL11 MYL12A
MYL12B MYL2 MYL3 MYL4 MYL5 MYL6 MYL6B MYL7 MYL9 MYLK MYLK3 MYO16 MYO9A MYO9B MYOC MYOCD MYOD1 MYOG MYOM2 MYSM1 NAIP NAMPT NANOG NBR1 NCK1
NCK2 NCKAP1 NCKAP1L NCOA3 NCOR1 NCOR2 NCSTN NDUFA6 NDUFA8 NEB NEDD4 NEDD9 NEFL NEIL3 NEK7 NEO1 NES NET1 NF1 NF2 NFKB1 NFKB2 NFKBIA NGB NGEF
NGF NGFR NHERF1 NHERF2 NHERF4 NIM1K NIN NIPBL NKD1 NKX1-1 NKX2-5 NLN NME8 NMNAT1 NODAL NOG NOP53 NOS1 NOS2 NOS3 NOTCH1 NOTCH2 NOTCH2NLA NOTCH3 NOTCH4
NOVA1 NOVA2 NOX4 NPHS1 NPM1 NPPA NPY1R NPY4R NR3C1 NRARP NRAS NTF3 NTF4 NTRK2 NUCLEOLIN NUDC NUMB NUMBL NUP160 NUP188 OCLN OCRL ODF2L OMA1 OMG
OPA1 OPHN1 OPRD1 OS9 OSBPL8 OSR2 OSTF1 OXT P2RX7 P2RY13 PAAF1 PABPC1 PABPC3 PACSIN2 PAG1 PAIP1 PAIP2 PAK1 PAK2 PAK3 PAK4 PAK5 PALLD PALS1 PANX1
PARD3 PARD3B PARD6A PARD6B PARD6G PARK7 PARP1 PASK PATJ PAX3 PAX6 PBRM1 PCM1 PDCD4 PDCD6IP PDE1A PDE4DIP PDE5A PDGFRA PDGFRB PDHA1 PDLIM5 PDP1 PDP2 PDPK1
PDS5A PDS5B PDX1 PDXP PDZD11 PDZD2 PDZD7 PDZK1 PECAM1 PELI1 PELI2 PELI3 PER2 PEX6 PEX7 PFN1 PFN2 PGF PGGT1B PGK1 PHF20L1 PHIP PHLPP2 PHOX2B PI3
PI4KA PI4KB PIDD1 PIGA PIGC PIK3C2A PIK3C2B PIK3C2G PIK3C3 PIK3CA PIK3CB PIK3CD PIK3CG PIK3R1 PIK3R2 PIK3R3 PIK3R4 PIKFYVE PIM1 PIM2 PIM3 PIP4K2A PIP4K2B PIP4K2C PIP5K1A
PIP5K1B PIP5K1C PITX1 PKDREJ PKLR PKM PKN1 PKN2 PKN3 PKP4 PLAG1 PLAGL2 PLAU PLAUR PLCB1 PLCB2 PLCB3 PLCB4 PLCD1 PLCD3 PLCD4 PLCE1 PLCG1 PLCG2 PLCH1
PLCH2 PLCL1 PLCL2 PLCZ1 PLD1 PLD2 PLEC PLEK PLEKHG5 PLEKHG6 PLG PLK1 PLPP6 PLXNA1 PLXNA2 PLXNB1 PLXNB2 PLXNB3 PNISR POFUT1 POLR3C POMC POTEE POTEF POTEI
POTEJ POU5F1 PP2D1 PPARG PPARGC1A PPEF1 PPEF2 PPIF PPIG PPM1A PPM1B PPM1D PPM1E PPM1F PPM1G PPM1K PPM1L PPM1N PPP1CA PPP1CB PPP1CC PPP1R12A PPP1R12B PPP1R12C PPP1R13B
PPP1R14A PPP1R16A PPP1R16B PPP1R27 PPP2CA PPP2CB PPP2R1B PPP2R2A PPP2R2C PPP2R3C PPP2R5A PPP2R5B PPP2R5C PPP2R5D PPP2R5E PPP3CA PPP3CB PPP3CC PPP3R1 PPP4C PPP4R3B PPP5C PPP5D1P PPP6C PPTC7
PRAC1 PRAME PRDM10 PRELID3A PREX1 PRICKLE1 PRICKLE2 PRICKLE3 PRKAA1 PRKAA2 PRKAB1 PRKAB2 PRKAR1B PRKCA PRKCB PRKCD PRKCE PRKCQ PRKCZ PRKDC PRKG1 PRKN PRKX PRMT6 PRNP
PRPF40A PRRC2C PRSS40A PSEN1 PSEN2 PSENEN PSME3 PTEN PTGDS PTGS2 PTHLH PTK2 PTK2B PTP4A3 PTPA PTPN1 PTPN11 PTPN12 PTPN13 PTPN14 PTPN18 PTPN2 PTPN20 PTPN21 PTPN22
PTPN23 PTPN3 PTPN4 PTPN5 PTPN6 PTPN7 PTPN9 PTPRA PTPRB PTPRC PTPRD PTPRE PTPRF PTPRG PTPRH PTPRJ PTPRK PTPRM PTPRN PTPRN2 PTPRO PTPRQ PTPRR PTPRS PTPRT
PTPRU PTPRZ1 PUM2 PXN QPCT RAB10 RAB11A RAB11B RAB12 RAB14 RAB25 RAB2A RAB2B RAB39A RAB39B RAB42 RAB4A RAB4B RAB5A RAB9B RABEPK RABGEF1 RABL2A RABL2B RAC1
RAC2 RAC3 RACGAP1 RACK1 RAD51 RAD51B RAD51C RAD51D RAF1 RAI14 RALA RALB RALGDS RANBP10 RANBP2 RANBP9 RAP1A RAP1B RAP2A RAP2B RAP2C RAPGEF1 RAPGEF3 RAPGEF5 RAPGEF6
RASA1 RASD1 RASD2 RASGRP2 RASIP1 RASL10A RASL10B RASL11A RASL11B RASL12 RB1 RBAK RBBP8 RBM18 RBP1 RBPJ RCC1L RDX REL RELA REM1 REM2 REN RERG RERGL
RESP18 RET RFNG RFTN1 RGS1 RGS10 RGS11 RGS12 RGS13 RGS14 RGS16 RGS17 RGS18 RGS19 RGS2 RGS20 RGS21 RGS3 RGS4 RGS5 RGS6 RGS7 RGS8 RGS9 RHBDL3
RHEB RHEBL1 RHO RHOA RHOB RHOBTB1 RHOBTB2 RHOBTB3 RHOC RHOD RHOF RHOG RHOH RHOJ RHOQ RHOT1 RHOT2 RHOU RHOV RHPN1 RICTOR RIF1 RIT1 RIT2 RLF
RND1 RND2 RND3 RNF14 ROBO1 ROCK2 RPA1 RPL10 RPL10L RPS19BP1 RPS3A RPS6 RPS6KA3 RPS6KB1 RPS6KB2 RPTOR RRAD RRAS RRAS2 RREB1 RSRC2 RTCB RTKN RTN4 RTN4R
RTN4RL2 RUNX2 RXFP1 RXFP2 RYR2 S100A4 S1PR1 S1PR2 S1PR3 SAG SAMD5 SAMSN1 SASH1 SASH3 SCAF11 SCAPER SCRIB SDHC SEBOX SEC24A SEMA3A SEMA4C SEMA4D SEMA6A SEMA6D
SENP1 SENP5 SENP6 SERPINE1 SERPINH1 SFN SGK1 SGK3 SH2D1A SH2D1B SH3GL2 SH3GL3 SH3GLB1 SH3GLB2 SH3KBP1 SH3PXD2A SHANK1 SHANK2 SHB SHC1 SHC2 SHC3 SHC4 SHH SHOC2
SHROOM2 SHROOM3 SIL1 SIRAL1 SIRT1 SIRT2 SIRT3 SIRT4 SIRT5 SIRT6 SKP1 SKP2 SLC11A1 SLC11A2 SLC25A16 SLC25A33 SLC2A1 SLC2A14 SLC2A4 SLC2A9 SLC6A11 SLC6A13 SLC6A4 SLC9A1 SLC9A3
SLIT2 SLK SLMAP SMAD1 SMAD2 SMAD3 SMAD4 SMAD5 SMAD7 SMAD9 SMARCA5 SMARCC1 SMARCC2 SMC4 SMG1 SMN1 SMN2 SMPD2 SMURF1 SMURF2 SNAI1 SNAI2 SNAP25 SNCA SNX13
SNX17 SOAT1 SOCS3 SOD1 SORBS3 SOS1 SOS2 SOX17 SOX2 SOX4 SOX9 SP1 SP3 SP6 SP7 SPAG9 SPAST SPEG SPHK1 SPIRE1 SPP1 SPRY2 SPRYD3 SPTBN5 SQSTM1
SRC SRF SRGAP1 SRGAP2 SRGAP2B SRGAP2C SRGAP3 SRPK1 SRPK2 SRPK3 SRRM1 SRSF1 SSH1 SSH2 SSH3 SST STAC STAG2 STARD13 STARD8 STAT1 STAT3 STAT5A STAT5B STAT6
STK11 STK4 STK40 STMN1 STYXL1 SUCO SUV39H1 SUZ12 SVIL SYK SYNGAP1 SYNJ1 SYNJ2 SYNJ2BP SYNPO2 SYP TAB1 TAB2 TACSTD2 TAF7 TAF7L TAGAP TAGLN TAMALIN TAOK1
TASOR TASP1 TBKBP1 TBL1XR1 TBX1 TCAF1 TCAF2 TCF20 TCF7L2 TFRC TGFB1 TGFB1I1 TGFB2 TGFB3 TGFBR1 TGFBR2 TGM1 TGOLN2 THBS1 THOC1 THOC2 TIA1 TIAL1 TIAM1 TIAM2
TIE1 TIMELESS TIMP1 TIMP2 TIMP3 TJP1 TJP2 TJP3 TLN1 TLN2 TLR1 TLR10 TLR2 TLR4 TLR5 TLR6 TLR7 TLR8 TLR9 TM9SF4 TMED5 TMEM198 TMF1 TNC TNF
TNFAIP1 TNFRSF19 TNFRSF1A TNFRSF21 TNK2 TNKS TNKS2 TNS1 TNS2 TNS3 TONSL TP53 TP53BP2 TP53RK TPM1 TPPP TPR TPTE TPTE2 TRAF2 TRAF6 TRAF7 TRAP1 TRH TRIB1
TRIB2 TRIB3 TRIM15 TRIM23 TRIO TRPM7 TRRAP TSC2 TSC22D1 TSG101 TSSK1B TSSK2 TSSK3 TSSK4 TSSK6 TTC3 TTN TTR TUBD1 TUBG1 TUBG2 TWIST1 TXNIP TYRP1 UAP1
UAP1L1 UBA3 UBB UBE2A UBE2B UBE2C UBE2D1 UBE2D2 UBE2D3 UBE2D4 UBE2E1 UBE2E2 UBE2E3 UBE2G1 UBE2I UBE2J1 UBE2K UBE2L3 UBE2L6 UBE2N UBE2O UBE2R2 UBE2S UBE2T UBE2U
UBE2W UBE2Z UBE4B UBLCP1 UBQLN1 UBR4 UBXN11 UBXN7 UCK1 UCK2 UCKL1 UGP2 UHMK1 USH1C USP14 USP32 USP8 UTRN UVRAG VAMP1 VAMP4 VANGL1 VANGL2 VASP VAV1
VAV2 VAV3 VCAM1 VCL VCP VEGFA VIL1 VILL VIM VPREB1 VPS26A VPS35 VTN WAS WASF1 WASF2 WASF3 WASHC2A WASHC4 WASL WDR18 WDR38 WDR62 WDR64 WDTC1
WEE1 WEE2 WFDC1 WHRN WNT1 WNT11 WNT2 WNT3 WNT3A WNT4 WNT5A WNT5B WNT9A WNT9B WTIP WWC2 WWP1 WWP2 WWTR1 XIAP XRCC3 XRCC6 YAP1 YBX1 YIPF6
YWHAB YWHAE YWHAG YWHAH YWHAQ YWHAZ YY1 ZBTB33 ZBTB7A ZCCHC4 ZEB1 ZEB2 ZFAND2A ZFAND2B ZFX ZFYVE1 ZFYVE19 ZNF174 ZNF229 ZNF254 ZNF292 ZNF324B ZNF366 ZNF518A ZNF622
ZNF638 ZNF644 ZNF800 ZNF836 ZYX

Kinase: ROCK1 (Rho associated coiled-coil containing protein kinase 1)
